Organism: Homo sapiens
Source: Enrichr library Rummagene signatures
Set type: gene sets mined from supplementary tables of open-access papers
Resource: https://rummagene.com/

Labelled down (561):
THSD4, GPSM3, COX17, NCS1, B3GALT4, EZH2, PPP1R11, SLC11A2, MORF4L1, SYTL4, CTAGE6, GCA, SPRYD3, TNFSF9, ENTREP3, SETBP1, MOV10, SPC24, LRP2, UBTD1, TVP23C-CDRT4, RELT, FBXO43, DNA2, CEP55,
SLC2A3, CHUK, MEIS1, DLGAP5, MFSD12, INTS5, KIF15, MFSD1, CTAGE1, CDS2, RASA2, SPDL1, XRCC2, ZGRF1, CNOT6L, STK35, VPS4A, GABARAPL1, MAMSTR, CENPF, SLC17A5, YWHAH, RAB12, PDE3A, DYNLL2,
ATG14, VPS9D1, LYPLA2, NOTCH2, TMUB1, SKA1, MFSD6, IPPK, SLC33A2, KCNK2, DDHD2, MFSD2A, AQP11, SCOC, AP5S1, SMC5, SMURF2, NDUFAF4, TAF15, ACP2, PRIM2, GPR157, MIB1, KNTC1, CD36,
SLC4A4, LSM11, INCENP, FBXO10, BUB1, PANX1, HASPIN, NCAPH, MTCP1, FXYD6P3, PAFAH1B2, CEP72, WIPI2, UNC80, DEPDC1B, CLCN3, CLSPN, TMEM45A, ASF1B, FBXW7, KIF3B, WDR62, ORC6, TGIF2, TMEM255A,
ATF3, TMEM106A, SYT1, FAM111A, CC2D1B, CCNYL3, MMD, SLC9A6, MMS22L, STX11, BCL2L2, AGO1, ARHGDIA, MXRA8, MAPK8IP2, RPRD1B, SLC39A8, RBL1, F8A1, RARS1, DCP2, JARID2, ADAMTS3, KIF5B, RGMA,
DGKI, SMC4, NUSAP1, AGPAT3, BLM, NR5A2, ESCO2, CDKN2D, GRIK2, TMEM109, CCDC15, EMP1, DENND6A, DSTYK, NECTIN1, AREL1, CENPA, SHCBP1, CDKN2C, ATP7A, ZFAND6, FOXK1, ONECUT2, KIF20B, ATF6,
AURKB, CENPQ, ENTREP1, GABARAPL3, SLC25A22, ZNF503, CENPW, PRRC2C, WDR76, PROM1, KIF11, DNAJC5, CHEK1, BIK, AP1S3, YRDC, TMEM161B, TPM3, BRIP1, APP, KIF21A, ATXN7L3B, MAPK8, ABCF3, SOX6,
CCND3, TNFAIP6, WDTC1, GLI1, CTAGE15, PIP4P2, NRBP1, CDC25A, CPNE5, UHMK1, PERP, NT5DC3, RUNDC3A, CHRM1, USP12, TMEM143, HOXD1, TCF19, PLK4, MCM10, DDIAS, MYB, SLC9A1, FANCA, VAMP8,
ASPM, TMEM245, CCNF, ACBD5, FGD6, VTI1B, SFXN1, HROB, FOXD2, KIF1C, ZBTB45, CTH, AHCYL2, FANCM, SESN3, MAFK, SVIP, AVL9, KCNJ2, DTL, ZNF112, MATCAP2, MTBP, NCALD, EGLN3,
CENPK, SPAG7, PPM1D, PAFAH2, PLA2G15, CBX6, NAV1, PNPLA6, ZBED6, ARHGAP11A, NKX1-2, INIP, PYM1, GPRIN3, CHAF1A, ZFP28, ZDHHC12, RCE1, NUP50, ZNF622, ANKRD9, SLC19A2, CDK1, B3GNT4, CKAP2L,
TMEM198, EMC6, GTSE1, CPLX1, SPRED1, USP54, TVP23B, POLQ, NCAPG, CENPE, FEN1, TLR1, ZNRF2, PRR11, SNX16, TVP23C, CDK17, HELLS, FIBCD1, ANP32E, ZWINT, ADSS2, MAD2L1, DIXDC1, TMEM250,
ICMT, SRXN1, MAP3K3, ZDHHC14, ACVR2B, ADM, SLC35A4, DNAJC9, LRRK2, BCR, CHORDC1, DIAPH3, TBC1D13, MAST4, SPC25, LRCH4, OSTM1, MYO18A, ZNF780A, DNAJB4, MICB, POLA2, PHACTR2, RRM1, RMI1,
DYNC1I1, MIA2, AP2A1, CARMIL1, CEP128, GCLM, PSMB10, CTAGE9, EXO1, DBNDD2, IRX3, ABL2, CCNYL1, PISD, ATXN7L3, GINS1, ICA1L, PLS1, AMZ1, ABCF1, CDC6, GUCD1, SGO2, FANCB, PRKACA,
LATS1, RTKN2, E2F8, POLD3, PLEKHB2, DICER1, ZNF880, GDPD5, DSN1, PCDH10, MFAP3L, TPRG1L, MDN1, CHSY3, TNFAIP3, ARHGAP20, SLC20A2, RNF168, OIP5, TARBP2, MACF1, GAREM1, CCNE1, SMIM13, PIGB,
PARD6G, ANLN, TTC32, STIL, CHTF18, HIGD1A, CCND1, CCNE2, BTRC, SLC7A5, B4GALT1, GSAP, MCM5, CARD10, BZW1, H1-2, G2E3, MASTL, SMPD1, ZNF780B, NACC2, CERK, RASSF5, SLF1, MICA,
SYP, SLC3A2, LACC1, P2RY1, GINS2, LIPH, SGK3, IQGAP1, COP1, REXO1, BIRC5, MTMR10, UBE4B, TMCC2, RND3, DVL1, E2F7, KATNAL1, PCDHB15, CDCA4, UBAC1, UHRF1, E2F2, TLK1, TACC1,
KLHL15, GEN1, MRPL20, SLC9A8, CIT, OTOGL, SLC15A4, CDCA5, GFPT1, RAD54L, RIF1, KIF18B, CCDC150, KIF23, CNOT11, KITLG, RASSF8, CCDC80, CLCN5, IMMP1L, F8A2, EFR3A, GATA6, EEPD1, MYBL1,
PDE3B, AP5B1, PSAT1, TUBGCP3, SEMA3C, FGFR1, UNKL, BRCA2, TONSL, BRME1, RASEF, RRM2, APBA1, ATG9A, PRPSAP1, PKMYT1, WASHC4, PON2, WEE1, F8A3, GALNT7, UBE2E1, PPM1E, ZNF551, SASS6,
FANCI, CLIP4, RAD51, TRIM36, LMNB1, SLC2A14, RNGTT, IFI44, KIFC1, SETD3, RRAGD, FIGNL1, VWCE, PAM, GPR27, CDC45, TTK, CHIC1, ADAMTS10, PIP4P1, AMOT, HJURP, H2AX, EPM2A, C8orf44-SGK3,
CBX4, RGS9BP, YEATS4, PIF1, ETS1, RIMKLB, TTLL7, RHOU, NECAP1, CLDN12, TMEM268, IL17D, CHD7, PARPBP, TMEM47, E2F1, POPDC1, IGF2R, TFAP2E, SPRY3, NLRX1, ARL2, CIP2A, LZTS1, YIF1B,
CPEB2, WWP1, KIF24, OSGIN1, LPXN, SPARC, AJM1, ATAD2, CNTNAP1, B4GALNT1, NCAPG2, PLBD2, TMEM160, DSCC1, CNIH2, RTN4, PRIM1, FURIN, CCDC18, ANKRD52, RAPGEF1, HMMR, COMTD1, HIVEP1, THUMPD1,
PTPDC1, CTAGE8, CCNYL2, SLC38A7, GXYLT2, USP25, CHPT1, MREG, EIF5B, HSPA1A, LIMS1, FASN, FREM2, SMC2, KLHDC8B, MAP4K2, CYB561A3, AMMECR1, CENPI, HIPK2, MCU, NUF2, CTAGE4, ERCC6L, PIP4K2C,
DVL1P1, FANCD2, SLC7A11, NAE1, NMD3, THSD1, KBTBD4, SYNRG, BCL2L12, N4BP1, FXYD6

Gene list: PMC9553902-LSA-2022-01643 TableS1.xlsx-Table S1A-Down Regulated Genes
Study: PMC9553902
